# hydrolase activity, acting on acid anhydrides, in phosphorus-containing anhydrides

Organism: Dictyostelium discoideum
Source: Gene Ontology annotations
Aspect: molecular function
Further genes annotated only to more specific terms: 530
Evidence codes: IBA biological aspect of ancestor; IEA electronic annotation

Catalysis of the hydrolysis of any acid anhydride which contains phosphorus.

Genes annotated directly (4):
- DDB_G0276281 (hypothetical protein): enables, IBA
- BRIP1 (DEAD/DEAH box helicase): enables, IEA
- repD (transcription factor IIH component): enables, IEA
- DDB_G0290277 (hypothetical protein): enables, IEA

Identifier: GO:0016818
Parent terms: is a hydrolase activity, acting on acid anhydrides
Child terms with annotated genes: pyrophosphatase activity (532)
